Phenotype: inner ear cyst
Species: Mus musculus
Database: Mouse Genome Informatics, Mammalian Phenotype annotations of single-gene genotypes
Description: presence of one or more abnormal membranous sacs in any component of the labyrinth, including the semicircular canals, vestibule and cochlea
Identifier: MP:0006287
Synonyms: cystic inner ear; inner ear cysts
Parent terms: is a abnormal inner ear morphology; is a abnormal cyst

Genes whose perturbation gives this phenotype (5):
- Foxi1 (forkhead box I1): Foxi1<tm1Sven>/Foxi1<tm1Sven> PMID:12642503
- Gata3 (GATA binding protein 3): Gata3<tm1Gsv>/Gata3<tm1Gsv> PMID:11135239; Gata3<tm2Gsv>/Gata3<tm2Gsv> PMID:11135239
- Gbx2 (gastrulation brain homeobox 2): Gbx2<tm1.1Mrt>/Gbx2<tm1.1Mrt> PMID:15829521
- Mafb (MAF bZIP transcription factor B): Mafb<kr>/Mafb<kr>; Mafb<tm1Jeng>/Mafb<tm1Jeng> PMID:16847325; Mafb<kr>/Mafb<kr> PMID:4758758; 1 more
- Fgfr2 (fibroblast growth factor receptor 2): Fgfr2<tm1.1Dsn>/Fgfr2<tm1.1Dsn> PMID:10631169
